# sucrose alpha-glucosidase activity

Organism: Schizosaccharomyces pombe
Source: Gene Ontology annotations
Aspect: molecular function
Evidence codes: IBA biological aspect of ancestor; IDA direct assay

Catalysis of the reaction: sucrose + H2O = alpha-D-glucose + beta-D-fructose.

Genes annotated directly (2):
- inv1 (external invertase, beta-fructofuranosidase Inv1): enables, IDA PMID:2187435; IBA
- inv2 (beta-fructofuranosidase): enables, IBA

Identifier: GO:0004575
Synonyms: sucrose alpha-D-glucohydrolase activity
Parent terms: is a beta-fructofuranosidase activity; is a alpha-glucosidase activity
